Organism: Mus musculus
Source: TFLink, small- and large-scale evidence (part 2 of 3)

Targets, continued:
Rcn3, Clp1, Tsen34, Hspa5, Mrpl24, Zfp386, Isy1, Elac1, Capn15, Snrnp27, Mafb, Ces1d, Zup1, Gphr, Katnbl1, F2r, Dyrk2, Borcs7, Slx9, Spaca6, Nasp, Camk2d, Tubgcp2, Meak7, Cnpy3,
Gsta4, Naa10, Nelfe, Trmt44, Gucd1, Pdlim2, Dffb, Rpsa, Sec22a, Rogdi, Ttll4, Ints5, Fech, Nicol1, Fnbp1, Comt, Rps8, Trappc5, Ubn2, Scamp3, Eps8l1, Zfp787, Mmachc, Kbtbd13, Esrp2,
Spdye4b, Yme1l1, Supt16, Lin37, Sdr39u1, Picalm, Bclaf3, Plekhh3, Bbs10, Ist1, Acer2, Vps50, Pus10, Smcr8, Dbp, Myc, Stimate, Cyb5d1, Ark2n, Ube2r2, Taf8, Nek9, Arhgap19, Hnrnpd, Med25,
Zbtb34, Rpl10l, Cops7b, Cdkn1a, Frmd4a, Fam174c, Tfcp2l1, Cct8, Megf9, Tmem165, Zfand2b, Lrriq3, Zfp114, Snx25, Arhgef7, Nudt3, Arfgap1, Chchd4, Ap5z1, Irf7, Racgap1, Zmym6, Dcun1d4, Ccp110, Tmem161a,
Zfp750, Rbak, Samtor, Chaf1a, Lta4h, Dhfr, Pwp2, Ahnak, Dlg5, Rack1, Srpra, Dag1, Odf2, Cntrl, Spint3, Nln, Atm, Swt1, Ccdc179, Arcn1, Arpc5l, Fam193b, Plk4, Marf1, Mink1,
Cdk6, Spink10, Mfhas1, Mrpl45, Med29, Atp7b, Ints9, Erbin, Jagn1, Lonrf3, Dbt, Nek7, Ppp2r2a, Pank1, Gpat4, Wbp2, Snx3, Lamtor1, Npat, Trim27, Cdyl, Huwe1, Gnb2, Etv5, Ift80,
Noc2l, Ndufa11, Ikbkg, Mast3, Cry2, Sox13, Agtpbp1, Gm43552, Prps2, Gm10447, Mul1, Tiparp, Sbno2, Ankrd2, Mtbp, Mtcl1, Smc5, Il17rb, Ptrh2, Zfp260, Kat6b, Topbp1, Emx2, Sil1, Nr1h3,
4933424G06Rik, Pick1, Zfp236, Dync1i2, Pebp1, Atl1, Vopp1, Trmt10b, Pm20d2, Vma12, Hprt1, Tango2, Pik3r2, Zfp41, Phf14, Hdlbp, Mrpl54, Arhgef26, Garre1, Tmed10, Nars2, Wdr12, Dnm3, Fads2, Zfp202,
Bak1, Rab3ip, Sp1, Eddm3b, Tex10, Rplp1, Nlrx1, Zfp959, Uba52, Rhot1, Bscl2, Ranbp2, Mix23, Arl6ip4, Trappc2, Snrpd1, Abca2, Psmb6, Setd1a, Pcnp, Tatdn2, 1700010I14Rik, Wdr5, Map4k3, Tmod3,
Ston2, Gid4, Lrrc28, Ttf1, Rbm5, En1, Ammecr1l, Cyp4a30b, Oit3, Trap1, Fam221b, Ddx19a, Cdca4, 3830403N18Rik, Gm14325, Kntc1, Nckipsd, Akap13, Mettl14, Cyp39a1, Cox14, Mrpl13, Dgat2, Cap1, Fam151b,
Mrps33, Stk11ip, Ascc3, Svop, Cyren, Dpy19l4, Adck1, Odc1, Sqstm1, Thumpd1, Ddx6, Mtmr1, Eif2ak4, Gm9949, Rbm25, Casp8, Fhl4, Zfp82, Nadk, Chek2, Sbds, Prcc, Lpin1, Hars2, Mrpl16,
Adh5, Katnb1, Entpd1, Galm, Trp53, Banf1, Galnt15, Fnbp1l, Nudcd1, Def6, Clic4, Vezt, Phf13, Specc1, Nup155, Pum2, Raf1, Slc25a19, Skp1, Dipk1a, Ticam1, Snx16, Zfp687, Sowahc, Znfx1,
Efr3a, Inmt, Zkscan3, Cenpk, Tdp1, Aldh9a1, Calr, Acbd5, Phtf1, Zfp346, Elp4, Klhl18, Slc38a11, Rit1, Farp2, Mfap1b, Mia3, Kiaa0100, Uqcrb, Abi1, Syn2, Plpp3, Prr15, Snai2, Gm43738,
Vhl, Lgr4, Gatad2a, Golm1, Hpcal1, Acad12, Prr13, Invs, Med1, Tyw5, Rdh13, R3hdm1, Tex22, Mosmo, Bms1, Fdft1, Mlx, Cdin1, Rab5a, Gm10032, Rdh5, Chmp5, Thap11, Add1, Cldnd1,
Afg2a, Smc1a, 4930519P11Rik, Gm20503, Pcgf3, Trpv6, Zfp398, Nat2, Nop56, Dhrs11, 1810024B03Rik, Med26, 4930524J08Rik, Slc2a3, B4galt7, Kat8, Fahd1, Mpnd, Kansl1, Sass6, Fndc3a, Prkaa2, Afmid, Cmc4, Gpcpd1,
Atp2a2, Bmal1, Polr3c, Sod2, Ube2l3, Rwdd2b, Fgd4, Brd1, Chmp4b, Stx18, Wars2, Dsg2, Spata2, Rnf220, Ebpl, Grk4, Map7d1, Ostc, Rbm17, Arl6ip1, Slc52a2, Pfdn4, Polr3d, Ppib, Cox5b,
Itsn1, Arl6, Sap30, Ino80, Golga3, Tpmt, Nudt12, Pim2, Kbtbd8, Zfp712, Yae1d1, Smad6, Zswim7, Fbxo45, Psen1, Fosb, Nr4a1, Terf2ip, C2, Taok3, Inpp5d, Myo5b, Zfp444, Kif15, Slc22a21,
Gls2, Samd12, Usp16, Myl6b, Sall4, Glis3, Atp6v1b2, Rab12, Ppil3, Rexo4, Pcm1, Hsdl1, Bsg, Nxf1, Ube3a, Abca3, Riok2, Kdm5c, Dhrs7, Kif2a, Pdhx, Gm20441, Prxl2a, Acbd3, Golt1b,
Rps27a, Dhrs1, Itpa, Pnisr, Slc71a2, Sinhcaf, Pex12, Ciao1, Epb41, Cdk4, Grhl2, Ccni, Gldc, Immp1l, Nrbf2, Aup1, Zfp184, Pigq, Avl9, Dnajb4, Snapc1, Psmc6, Magt1, Szt2, Tmem147,
App, Rnaseh2a, Gpx1, Zfp729a, Usp36, Fbxo47, Tmem238l, Zfp7, Alg13, Abce1, Cblb, Filip1l, Sarnp, Ppp1r35, D2hgdh, Adm, Shroom3, Ubl5, Eif4g2, Cep170b, Wsb2, Dyrk1b, Ripk4, Plcl1, Pfkl,
Fbxo6, Nipsnap2, Foxn4, Spred2, Csrnp3, Yars2, Ndufb3, Rab4b, Madd, Hacl1, Nanog, Pskh1, Rnf31, Gm5113, Tvp23a, Resf1, Obi1, Ap2b1, Dap3, Zfp438, Gdap1, Mrpl35, Smurf2, Ptpdc1, Dvl2,
Rae1, Acat2, Sec14l5, Rspry1, Ccnl2, Fbh1, Kifc5b, P2ry2, Rubcn, Trappc11, Mob2, Brms1, Bbx, C1qtnf1, Tsc22d2, Slc37a3, Gm7008, H3c2, Rabepk, Gm26938, Mrto4, Tcf3, Vsir, Cks1b, Samd13,
Ciao2b, Tmem115, Snta1, Tbc1d23, Zcchc7, Gk5, Snapin, Rasd1, Tial1, Hbegf, Vcpip1, Daam1, Jpt1, Timm17a, Cirbp, Fbxl4, Tfb1m, Rpl13, Gm10840, Lmnb2, Mlh1, Manea, Fam53b, Fgfr2, Cpne3,
Mospd3, Mfap1a, Lats2, Ogg1, Wrn, Thnsl1, Kdsr, Slc25a26, H2ac25, Osbpl1a, Pdss1, Rpe, Insr, Copb1, Fundc2, Tigar, Epn1, Paip1, Ino80e, Gm5444, Rara, Rab5if, Shprh, Brd3, Edf1,
Oxnad1, Tmem242, Pwwp2a, Ptpn13, Trmt10a, Gpatch8, Tmx2, Impact, Rgs3, Psrc1, Mgme1, Ttc41, Csnk1g3, Slc38a6, Scmh1, Crlf3, Drg1, Tmpo, Hcfc1r1, Mocs1, Glg1, Cap2, LTO1, Nudcd2, Ilf2,
Atxn2l, Ccdc150, Gpr173, Nfkbil1, Marchf5, Atp5pf, Cox16, Stc2, Uap1, Fsd1, Carmil1, Cacnb1, Polg, Dnajc8, Npm1, Rasa1, Medag, Spink8, Qpctl, Soat1, Sucla2, Mettl22, Helb, Capza2, Spc25,
Hmga2, Polr1h, Cdc42bpg, Wsb1, 1700056E22Rik, Gcsh, Psmg1, Zxdc, Zdhhc4, Med15, Bbs5, Sec61b, Tmem33, Ubr3, Selenok, Cul4a, Maf, Ece1, Btbd10, Opn1sw, Cfap20, Zfp710, Pygo2, Snrpd2, Msto1,
Ttc9c, Lhfpl7, Rest, Krtap12-23, Atp6ap2, Smim10l2a, Slc20a1, Hmg20a, Zcchc10, Zfand5, Dnajc9, Nsun3, Add3, Ccdc24, Zfp971, Srsf9, Tpd52, Sra1, Ric8a, Eif2ak3, Syne3, Grik2, Phf12, Crabp2, Tfdp2,
Cnksr3, Zfp949, Tipin, Shf, 2200002D01Rik, Pigk, Pigp, Zc3h15, Podnl1, Lpar1, Mpc2, Plekhg5, Rab30, Pak1ip1, Coa8, Dnhd1, Gm10644, Klhl36, Zfp418, Bbc3, Sdhb, Slc6a6, Pdap1, Tchp, Crbn,
Ccnt1, Grn, Lrrc8a, Tmem138, Arpc5, Atp5mg, Hax1, Zfp617, Akain1, Ulk2, Vps36, Polr3gl, Dusp10, Proser3, Lamtor3, Adgra3, Rpl41, Dgkd, Ifngr1, BC024978, Sap30l, Trpm8, Kif9, Oat, Hnrnpa0,
Esco2, Atpaf1, Nr4a3, Slc30a4, Gm11168, Slc35f5, Nop58, Snupn, Mylk, Rpl3, Tmem70, Asnsd1, Ppp2r3c, Zcchc8, Cradd, Ppp6r3, Ccdc62, Brd8, Anxa6, Tmub1, Oxld1, Btbd19, Lrfn4, Zbtb38, Amz2,
Mapk1, Mbd4, Tmbim4, Slc10a7, Tarbp2, Ptpn23, Efna1, Ddx49, Usp20, Slc25a53, Idh2, Mnat1, Zfp429, Camkk1, Gstcd, Nfrkb, Tecpr2, Fos, Sppl3, Amd1, Ormdl3, Dnttip1, Nucleolin, Ufc1, Pign,
Chp1, Sgtb, Kpna3, Zbtb37, Mrps27, Cldn7, Rap2a, Ifrd1, Gm28044, Mboat7, Qser1, Pdcd11, Txndc15, Zbtb39, Iba57, Nbr1, Gspt1, Sesn1, Map9, Hipk1, Mpdu1, Exo5, Tmem216, Ano1, Fzd5,
Pigb, Fbxo3, Ppp1r13l, Mtmr6, Riok3, Atp11b, Ptpru, Rdh14, Ofd1, Wfdc10, Ubr4, Myo1d, Pank3, Tjp3, Ftcd, Fxr1, Zmpste24, Ccdc146, Sgsm1, Rhou, Lmtk3, Cfap184, Ino80c, Zfp65, Pura,
Amt, Pex5, Atp8a1, Blzf1, Gpsm1, Hacd4, Vwa8, Kifbp, Slc44a1, Lnpep, Rnf10, Pcsk7, Ehf, Orc4, Wdr70, Dnajc25, Rdm1, Nupr2, Vasp, Fbxo7, Mettl2, Ets1, Rnf170, Cep57l1, Tet2,
Pradc1, Otud7b, Nudt5, Cdk13, Gar1, Zdhhc12, Gclc, Gm42791, Cotl1, Adi1, Wdr3, BC049762, Slu7, Ylpm1, Shisa4, Nrarp, Pygl, Rprd2, Tm2d3, Btbd3, Tmem14a, Tmem120a, Syngr2, Prdm11, Rab11a,
Zfyve16, Ccdc107, Gmfb, Saxo6, Xab2, Tma16, Cdc37, Ccdc38, Tmem116, Prkag1, N4bp2l2, Dnajc28, Phip, Phc2, Ro60, Gpalpp1, Pole4, Pcca, Thap3, Mri1, Cul5, Ccdc127, Cox10, Camk2n1, Ddx42,
Cebpzos, Ccdc63, Malsu1, Mrpl43, Zbtb12, Adat1, Ap3s2, Rfx7, Hsp90aa1, Cct2, Zfp94, Fgf10, Mbtd1, Flna, Snx27, Tsc22d1, Golga5, Tdrp, Lima1, Ankrd40, Eng, Ogt, Elmod3, Tent5c, H2ac18,
Psme4, Prxl2b, Vpreb1a, Ndufb11, Rad51ap2, Gmpr2, Gclm, Lars1, Rbm8a, Atp5mf, Kctd18, Pars2, Ccdc92, Mia2, Eif3a, Dnali1, Srsf1, Ppy, Vrk3, Gle1, Prepl, Cfap57, Cert1, Zfp738, Cdk5rap1,
Cpt2, Uqcc1, Cbx5, Asb3, Tmx4, Ndufs4, Vps13b, Rab11fip3, Cep85, Zfp609, Nfat5, Rwdd1, Napb, Ctc1, Idh1, Zfp819, Chd5, Dna2, Zfp605, Spef1, Katnal1, Wdr5b, Tesk2, Ctnnbl1, Fhip2a,
Pfn4, Spryd4, Sack1b, Gen1, Pofut2, Lrrc1, Msl2, Fgfr1, Rtcb, Sys1, H2-K1, Stat3, Pdrg1, Ank1, Ubqln2, Klhl9, Mat2b, Slc61a1, Enkd1, Klhdc1, Lamc2, Slc27a2, Tet3, Morn5, Cpap,
Pik3c3, Txlng, Ccnt2, Tmem203, Cspp1, Fcf1, Nedd9, Ipmk, Mindy3, Wdhd1, Tax1bp1, Mbnl1, Arhgef2, Mcee, Cenpp, Cfl1, Abhd11, Ccdc50, Rpl24, Nhlrc3, Pde4b, Slc72a1, Atp5mc2, Atf6, Scn2a,
Med31, Slc35a5, Dtwd2, Suco, Sgsm3, Dhrs3, Mtnd1, Prss8, Ube2d1, Rfxap, Rdh12, Tjp1, Tcea2, Ccdc134, Tmub2, Cstf2t, Zfp112, Mtpn, Rab10, Denr, Txnl4a, Cav1, Cdh24, Rhoa, Upf3a,
Dicer1, Copa, Dhrs7b, Gabbr2, Tmem80, Alpk1, Dnaaf19, Coa7, Sema5a, Taok1, Napg, Amigo2, Vta1, Tomm34, Selenoo, Pomgnt2, Imp4, Csde1, Gm10715, Rybp, Evl, Herc2, Evi5, Lca5, Rsl24d1,
Zfp341, Msantd2, Spata17, Isca2, Ubc, Dtnbp1, Acy1, Casp6, 2310009B15Rik, Scamp4, Parl, Bzw1, Zfp777, Psmd10, Bmp2k, Lnx2, Aldh3a2, Wdr48, Rfx5, Nr2c1, Ubap1, Rbl1, Prpf40a, Lsm10, Fpgt,
Gm10941, Rabl6, Rpl29, Map2k6, Ttll1, Eprs1, Gpr107, Ccdc157, Siah2, Ankrd34a, En2, B9d1, Mlxip, Jakmip1, Slc35b3, Plpp2, Zfp408, Lmna, Zfp748, Zfp882, Eef2, Rps3a1, Hmgcl, Gpr176, Coq5,
Uspl1, Egln2, Ache, Zfp27, Cdpf1, Il3ra, Eif2b1, Stxbp5l, Spart, Gdap2, Dcp2, Gtf2e1, Zfp715, Trafd1, Pdlim1, Rnmt, Necap2, Crebl2, Lrrc47, Pwwp3b, Ikbkb, Snx29, Abcc5, Tmem68, Gm9776,
Perp, Nr1h2, Gtf3c3, Pfkfb1, Rdh10, Zfp273, Fuca1, Echdc3, Pan3, Tmbim1, Ssh2, Pfkfb2, Aars2, Cdc42, Utp6, Mxi1, Pafah1b2, Cptp, Sqor, Zfat, Urgcp, Rala, Rap1a, Pcna, Bet1l,
Pisd, Gdpd5, Timm22, Ssbp2, Slc25a5, Pbld2, Rab22a, Tars2, Patz1, Nras, Ubac1, Zfp874a, Polr3h, Zfp961, Gtf2h2, Naxe, Slc12a6, Glrx, Slirp, Hmmr, Mgat2, Sdc4, Umad1, Polr2j, Ak3,
Tmem218, Foxa3, Slc39a10, Acap2, Vmp1, Tars3, Ankle1, Senp6, Golga7, Acad8, Arrdc3, Rnf146, Tmie, Fuca2, Rfk, Tsfm, Yju2, Mtmr2, Kif3b, Lias, Oxsm, Tnks, Tmem79, Gfod2, Cpne1,
Clip1, Oplah, Mmgt1, Cnot1, Cox19, Gins1, Abcc3, Golga2, Pigt, Nomo1, Gkap1, Suox, Sulf2, Pgs1, Psme3, Cdkl3, Pgm2l1, Raver1, Pomp, Mcrip1, Gnpat, Sgms2, Rmdn3, Pid1, Ocel1,
Rps13, Eif3m, Ccnk, Cyth2, Rhbdd2, Ddx47, Opa1, Meiosin, Gemin2, Lipg, Ing4, Iftap, Psmd8, Azi2, Tex14, Ubqln4, Atg4b, Prkab1, Elavl1, Bltp3b, Hemk1, Tuba1a, Fam168a, Paf1, Snx1,
R3hcc1l, Crtc2, Tnpo3, Ints3, Mal, Aip, Zfp597, Rpl3l, Limch1, Lrba, Efnb1, Fam227b, Mob1a, Saraf, Slc25a17, Sf3a3, Zfp87, Eeig1, Gm9955, Cpsf3, Rbm38, Crls1, Adam17, Poll, Vamp4,
Mef2d, Zfp91, Fibp, Rcan1, Ift27, Stx16, Asl, Fntb, Bambi, Cst3, Fbxw9, Tbp, Dnaaf5, Cc2d1a, Wfikkn2, Rnf213, Prrc2b, Ap1s1, Mtco2, Pum3, Arhgap32, Epha7, Src, Nucb2, Dph5,
Rcc1l, Enah, Uqcrc1, Kars1, Ccpg1, Utp4, Eogt, Zbtb11, Elp3, Mcm10, Mlst8, Sars2, Ptpn1, Hdgfl2, Ap2m1, Dcun1d5, Apex2, Hebp2, Dclre1a, Rps23, Tmem127, Sox4, Zfp512b, Sin3b, Tnfrsf12a,
Cluh, Mrpl19, Atp9b, Trappc6b, D5Ertd579e, Itch, Ifrd2, Zfp865, Sel1l, Dcaf12, Zfp235, Lrrc45, P2ry1, Vma22, Gna11, Izumo2, Tmem101, Mrpl40, Fyco1, Tbc1d13, Tmem263, Ramac, Six5, Kctd6, Zcchc9,
B4gat1, Micos10, Rph3al, Ppia, Synj2bp, Nedd8, Rpl31, Glt8d1, Abcg2, Zswim1, Edem2, Lrguk, Tdrd7, Hoxa5, Gsap, Btbd2, Dctn2, Setmar, Nup54, Slc25a31, Mindy2, Ifnar1, Lyrm2, Xntrpc, Usp35,
Med4, Cd24a, Txn2, Alg2, Adss2, Eif2b2, Zfp60, Tulp4, Commd6, Dpp3, Sptbn4, Zfp3, Eddm13, Mvb12a, Ttc17, Atxn3, Tmed3, Vkorc1, Cpe, Lrp11, Pdcl, Rpf1, Mrps18c, Gtf2b, Furin,
Tubgcp3, Kitl, Cox11, Dera, Slc25a4, Slc13a3, Ndufs1, Entpd7, Skic2, Pank4, Washc5, D130052B06Rik, Rcor3, Vcf2, Adnp, Pagr1b, Poc5, Srek1ip1, Rnaseh2c, Pdcd2, Mbp, Mapkbp1, Map1b, Pkdcc, Nrdc,
Pbx1, Mboat1, Atp5f1d, Tmbim6, Taco1, Cdc23, Cd80, Tbc1d10a, Fam117a, Mfsd11, Tmco4, Cbs, Cbarp, Rassf6, 1700028K03Rik, Ccser2, Ppil6, Chid1, Cited4, Msh2, Ppil4, Eif3f, Keap1, Usf1, Cep63,
Atxn1l, Klhl8, Tgfb1i1, Tma7, Pard6b, Vegfa, Klhdc3, Borcs6, Zfp524, Tpgs2, Psma2, Setx, Slc9a5, Cltb, Rpl6, Marchf10, Nipa2, Tox4, Clec2d, Axl, Exd2, Phlpp2, Klhl21, Ctdspl2, Prkcd,
Smc3, Pdcd6, Pld3, Tepsin, Mtmr10, Irf6, Usp40, Dnajb6, Pcnx2, Hmgb2, St6galnac2, Klhl20, Snrnp70, Srcap, Plpp5, Fam53c, Snx2, Akap9, Hexim1, Pacrg, Phf5a, Lsm14a, C8g, Macrod2, Arl15,
Ncmap, Ripk2, E2f6, Card19, Dhx29, Parp4, Megf8, Ssc4d, Hars1, Gnptg, Ntrk2, Mccc1, Uba6, Axin2, Nkiras1, Rpl18, Sun1, Jun, Pgd, Rpf2, Zfp518a, Armc1, Vps72, Ddx46, Nup42,
Arih2, Triap1, Zfp120, Paox, Clec16a, Coro1c, Mob3c, Strada, Secisbp2l, Dhx30, Erp29, Lin9, Cenpu, Ttc7, Luc7l2, Hgh1, Zfp933, Wwc1, Egln3, Miga2, Ap1s3, Kbtbd2, Nr2f6, 9530068E07Rik, Lig3,
Cd99l2, Rpl32, Tbc1d4, Rint1, Smyd5, Bpnt2, Klhl26, Zbtb43, Anxa4, Slc35h1, Ing1, Map10, Lrp5, Tgds, Urb1, Inpp5k, Trpt1, Klhl24, Foxp4, Ddx24, Ecpas, Dcakd, Bptf, Tubb4b, Krtcap2,
Fem1a, Ndufb7, Tmem41a, Ap5m1, Pygb, Kiss1r, Pawr, Kcnc3, Rad51, Cops8, Arf4, 1700018B08Rik, Zfp672, Khdc4, Rcn1, Espn, Foxp1, Pycr3, Chac1, Rrp15, Rpa3, Thoc7, Snf8, Snapc2, Eapp,
Ddi2, Raly, Mtg1, Sltm, Trp53inp1, Psph, Yipf4, Esrp1, Atmin, Clcn7, Vgll4, Smarcd2, Commd1b, Fance, Ufsp1, Psmf1, Pias2, Plec, Zfp719, Gps1, Ube2d3, Mme, Zmat5, Nmnat3, Ermp1,
Pelp1, Bphl, Plaa, Osbpl8, Clptm1l, Tm9sf4, Nfatc3, Nprl3, Gm27021, St6galnac4, Wac, Akap10, Myo5a, Sh3gl1, Polr2h, Pagr1a, Senp8, Ubap2, Terf2, Polr2a, Isg15, Zfp623, Atf6b, Tbc1d5, Zscan29,
Hyal3, P4ha1, Tbpl1, Sf3b6, Pnp, Fastkd5, Ostf1, Cav2, Nr4a2, Med20, Cwc22, Gtse1, Tmem170b, Hmgxb4, Arsk, Macroh2a1, Zfp110, Ybx3, Rpl7, Spsb1, Arhgap39, Primpol, Spint2, Stk36, Dsp,
Dctn1, Jade2, Gjb4, Stk10, Calu, Faim2, Lrch3, Rraga, Rab8b, Sart1, Phf10, Dhx16, Myl6, Snrnp200, Lyplal1, Slc25a30, Ctsd, Pmf1, Mark2, Ercc3, Bod1l, Rmdn1, Chd4, Taf3, Cfap97,
Cutc, Dach1, Rnf166, B3galnt2, Nup133, Ndufaf7, Aldh6a1, G6pdx, Tpm3, Kbtbd4, Nufip2, Slc7a6os, Kmt2d, Crem, Tsn, Mrpl21, Sirt2, Arhgef12, Cpsf2, Cdc42ep4, Gmfg, Slc36a1, Ak2, Ccdc88a, Derl3,
Smad4, Sycp2l, Ppargc1b, Zfp354a, Gm3625, Slc6a15, Coro1b, Ing2, Tmem161b, Mrps28, Snap47, Pcgf6, Wdr77, Camsap1, Abhd17c, Yrdc, Ibtk, Zfp324, Nub1, Wnk2, Psmb7, Slc22a15, Zfp974, Ppp2cb, Dhx36,
Aamdc, Zfp369, Slc16a1, Vps28, Nup210l, Fh1, Alg1, Ier5l, Sh2b1, L3mbtl2, Rbbp9, Celf4, 2310022A10Rik, Pheta1, Rhno1, Birc5, Sgpl1, Prune1, Agps, Mon2, Sumf1, Crebzf, Mpv17l2, Pan2, Rad50,
Fam13b, Mtrf1l, H2-Q4, Tmem109, St7l, Afg1l, Ggh, Plcg2, Ciz1, Zmym1, Vps25, Ngrn, Arhgef37, Cep89, Ing3, Brd2, Dok4, Prrc1, Ism1, Ctu1, Pphln1, Sned1, Sike1, Mfap3, Cd9,
Trip11, Mfn2, Mib2, Ddx51, Ldb1, Tfap2b, Adamtsl5, Klhl11, Zfand1, Gpam, Rbmxl1, Pecr, Afap1, Prpsap1, Mrps21, Spty2d1, Anxa2, Myo1b, Taf12, H2ac23, Ppp1r12c, Ctnna3, Pa2g4, Coa4, Zfp146,
Mad2l1bp, Mt-Cyb, Scml4, Ndrg3, Scamp2, Zfp668, P4ha2, H4c1, Brcc3, A830005F24Rik, Mamstr, Smim30, Pi4kb, Tsc2, Acox1, Gtf2h3, Upf1, Rad1, Cinp, Dnaja1, Cpm, Mrgbp, Kpnb1, Ddx19b, Septin2,
Nt5e, Arf1, Ankle2, Cops6, Nudt13, Api5, Inppl1, Derl1, Tigd3, Wdr62, Rcc1, Abr, Klhdc9, Klhl28, Fbxl20, Prr23a1, Rmnd5b, Ercc1, Hdhd5, Gm28036, Fbxl18, Epha2, Oga, Zfp523, Nhp2,
Sh3bgrl2, Atl2, Mkrn2, Drc7, Hsp90b1, Stk17b, Rab11fip1, Bnip3, Usp5, Irf2bp1, Bclaf1, Ppp1r36dn, Otub1, Acad9, Capzb, Flad1, Ppwd1, Ppa1, Sardh, Alkbh3, Hspa14, Traf7, Rpl34, Tpr, Zbtb20,
Nid2, Snx7, Ttc39b, Smc4, Ssr2, Tmem186, Arid2, Snx17, Ctcf, Exoc2, Zfp1006, Kdelr3, Rerg, Grina, Tmed9, Ccn1, Ralgapa2, Rab3c, Nup85, Kdelr1, Gm21981, Morf4l1, Ago2, She, Ing5,
Rpl38, Gchfr, Slmap, Xrn1, Fgd6, Nicn1, Ormdl1, Cish, Fam220a, Eif2ak1, Birc3, Trim37, Cfap47, Taf4, Mettl8, Prom2, Slc19a1, Clk1, Tspan3, Cdk14, Ints6, Tax1bp3, AU040320, Fancg, Caap1,
Adcy8, Tfam, Mapk8ip3, Ptprk, Arl8b, Iffo2, Map4k5, Exoc7, Prpf6, Fpgs, Sult2b1, Zc3hav1l, Trmt5, Ranbp6, Tfb2m, Nup153, Lama1, Uaca, Zfp612, Ppat, Thg1l, Lhb, Fhod3, Krtap12-1, Rps29,
Cutal, Rps11, Tcp11l2, Egln1, Ptgr3, Gapvd1, Sec22c, Pip5k1a, Spag9, Ktn1, Gdi2, Wdfy1, Fbxw4, Zfp551, Yap1, Spsb3, Gm5475, Lig4, Ap2a1, Spats1, Lclat1, Atox1, Wbp4, Eef1b2, Agbl5,
Mtx1, Cldn23, Atf3, Csf1, Zfp90, Psma6, Nsl1, Lrrcc1, Proser1, Frs2, Nemp2, Naa40, Glrx5, Cln8, Ube4a, Septin9, Mtdh, Wwtr1, Fbxl8, Cdca5, Ndufa7, Kctd2, Slc4a1ap, Wtap, Rttn,
Psma3, Dnajc13, Atp5me, Crat, Daglb, Zmiz2, Crtc3, Ppan, Rnpepl1, Zfp113, Tefm, Timm13, Sdhaf3, Kyat3, Rgl1, Otulin, Atxn7l1, Dnajc18, Bcl2l12, Preb, Tmem177, Ttc1, Lrch4, Brd9, Ckap2,
Zmym5, Xpo4, Lemd1, Klhdc10, Eny2, Tut4, Mthfd2, Rad52, Zscan12, Prpf39, Ncam1, Hps1, Agfg1, Tbx3, Atp6ap1, Ufm1, Dusp12, Zfp414, Rnf144b, Zfp455, Brpf3, Rsrc2, Ncoa6, Fads6, Ap4b1,
2310057M21Rik, Rasl11b, Isg20, Clspn, Cfdp1, Zfhx4, Tcerg1, Ccr7, Mertk, Cldn1, Stt3a, Eef1d, Zfyve1, Lmbrd1, Mknk2, Adh4, Tomm70a, Phb1, Espl1, Snrpa1, Sptan1, Krt8, Afg3l1, Ccdc15, Wasf2,
Pcf11, Mzt2, Slc16a2, Mrps26, Ubox5, Tnfrsf21, Simc1, Ilkap, Ndor1, Septin10, Mterf4, Sncaip, Sympk, Casp3, Pnmt, Letmd1, Aftph, Eif1, Sec61g, Serinc3, Fam120c, Adgrb3, Mtpap, Bcat2, Eif2d,
Lcor, Ssx2ip, Kmt2b, Gins3, Gpatch11, Pdcd5, Morc3, Aste1, Rbm26, Idh3a, Zkscan4, Ndufa10, Rtkn, Mrpl48, Dalrd3, Zfp599, Egf, Txnl1, Ddit4l, Ccdc97, Sh3rf1, Gtf3c1, Dnajc10, Togaram1, Psme2,
Atg4d, Tet1, Fzd8, Rpl9, Ift46, Tti1, Mkrn3, Uqcrc2, Pou2af3, Cenpx, Gm14322, Baiap2l1, Gde1, Vps11, Fam89b, Srprb, Ninl, Dtnb, Fam216a, Mrpl33, Gspt2, Pla2g2f, Ube2j2, Bcap29, H2ac13,
Commd5, Hmgxb3, Prim1, Cyb5r1, Zyx, Lmo4, Rab11fip4, Calm2, Ptrhd1, Ccdc9, Cnih4, Gpld1, Abtb2, Maf1, Poldip2, Heatr5a, Vps51, Rbks, Rad23a, Axdnd1, Ephb4, Tex19.1, Xrcc3, Metap1d, Syde1,
Ssmem1, Prpsap2, Pes1, Larp4b, Piezo1, Xtbd1, Zcchc4, Hikeshi, Azin2, Ppig, Mogs, Morn2, Cdo1, Haus1, Zfp560, Nmt1, Endog, Nf1, Med13l, Krit1, Crip2, Map1lc3a, Dctn4, Eif1b, Gmeb2,
Abhd3, Rnf225, Hsf1, Leng8, Tm2d1, Man2c1, Tpm1, Tfeb, Bcl9, Mrpl58, Mkks, Etnk1, Incenp, Nol6, Khsrp, Ca11, Dyrk3, Nr3c2, C2cd5, Smndc1, Iqcc, U2af1l4, Ddx52, Cyp4f15, Gm28778,
Ndufc1, Dnm2, Mief2, Exog, Dnai7, Rbm41, Zfp706, Brf2, Ap5b1, Tead3, Nfs1, Fbxo9, Hnrnpc, Rufy1, Card10, Hectd4, Unc13b, H1f3, Dcaf1, G3bp2, Dcp1b, Nfil3, Rpl18a, Chd1, Ttc33,
Rnd1, Dcps, Nfxl1, Zfpl1, Pitrm1, Fndc4, Polr3k, Ppp2r5e, Maea, Nfyb, Rpgrip1l, Usp30, Prpf38b, Csnk2a1, Stambp, Odf2l, Psmb3, Snx8, Afg3l2, Poli, Kdm5a, Cox5b-ps, Nrbp1, Hook1, Fzd3,
Dynlt4, Rb1cc1, Mlxipl, Hoxb6, Rbm10, Trp53rka, Scarb1, Stau1, Ppp1r3f, Smim33, Lins1, Eif4a1, Tubgcp5, Gramd1b, Pms2, Cyp4f13, Sipa1, Grpel1, Rab17, Osbpl11, Pml, Tmem245, Wls, Ift70b, Mrps5,
Fxyd4, Nemf, Tcf25, Fam20b, Anln, E2f2, Cdk19, 3110070M22Rik, Smim11, Ctsh, Anxa1, Dsn1, Mlycd, Nat9, Rsl1, Mex3c, Cyp51, Gyg1, Tra2a, Adh1, Sepsecs, Sf3a2, Zfp281, Tdg, Gtf3c6,
Arhgef1, Tmem119, Spop, Qrsl1, Exosc4, Ift54, Dsel, Zbtb7b, Trappc3, Prorsd1, Caprin1, Psmg3, Tmem129, Jmjd1c, Trmt1, Ccdc43, Arhgap31, Saxo2, Zbtb25, Blvrb, Ash2l, Actn4, Smim14, Hoxa4, Rnf19a,
C7, Akr1c13, Mageb3, Selenot, Rad9a, Gng7, Hook3, Hscb, Ctbs, Calhm3, Sirt1, Rfc4, Degs1, Atad1, Cdh7, Son, Kdm4a, Optn, Senp7, Eml6, Flnb, Garnl3, Zkscan8, Scfd1, Anxa9,
Gprc5c, Dgkz, Zdhhc17, Atp6v1g2, C1rl, Zbtb44, Mgat1, Ube2j1, Lztr1, Bicdl1, Rpl8, Kpna2, Zfp316, Rab29, Chd3, Rapgef3, Wdr33, Cbx8, Ttc14, Hexb, Bnip1, Tut7, Mrpl51, Actr2, Ctnnbip1

Transcription factor: Znf143 (zinc finger protein 143)
